Organism: Homo sapiens
Source: ChEA3 tissue library, liver
Content: genes co-expressed with the factor in samples of this tissue

Co-expressed genes (300):
VCX3A, SPATA31D1, SPATA31B1P, TEX13B, RP11-510M2.4, RP11-738O11.13, DKKL1P1, RP11-510M2.8, RP11-589M2.1, HOMER2P1, RP11-548K12.13, MTCYBP29, CTC-457E21.10, BNIP3P34, MTND4P5, MTND4P4, H1-7, OR7H1P, VCX3B, TEX13C, DEFB116, RP11-707M1.7, GLIS1, RP11-1217F2.21, SCARA3,
RP11-1217F2.19, GM2AP2, RP13-492C18.2, RP11-775L16.1, INA, MTCO3P4, GS1-600G8.4, PERM1, C1QTNF12, AHRR, DEFB115, SFPQP1, VCX, FOXF1, PLEKHG4, NUMBL, RP11-1E11.1, RLN3, AK5, EYA4, ANO4, IQCF6, ABCC1, FOXL1, GJA3,
U82695.5, TWIST2, TAC3, GPC5, CALU, RP11-1217F2.18, APCDD1L, NALF1, LSP1P3, TRPA1, KRTAP20-4, DKK3, SOX30, FOXD1, AC097499.2, TEX13D, CHRM2, CD44, EIF4BP1, GREM1, RPL7AP28, TMEM35A, GPR88, LPAR1, PIANP,
TNFRSF11B, TRHDE, ARHGAP23, NCS1, RGS20, WLS, PXDN, UCHL1, TPM2, LGALS1, FMN2, GPR176, SYNC, CEND1, FGF2, PPM1AP1, SLC6A15, EHD2, ACTR3P2, CA15P1, RTN4RL2, TIMP2, FZD2, ARMC9, CAMK1G,
RP11-989E6.13, PALLD, ITGB1, GLI2, GPC1, EPHB2, CHN1, MARCHF4, CAVIN3, CLIP3, VASN, UQCRFS1P2, TBX2, MAP1A, PRR25, AC119403.1, CT47A12, NIPAL3, LMNA, CNTNAP1, IGHVII-40-1, SFRP1, TBX5, RP11-73M18.2, OR8D1,
SYDE1, TCEAL7, HOXB5, CAVIN1, CU104787.1, MTCYBP5, SGIP1, RP11-1217F2.22, CTD-2228K2.1, MTND5P7, SMIM43, CCNE1, TMEM158, CORO2B, DRAP1, E2F7, FCRLB, RTN4, SHC3, ITGA2, SMAD3, AL022397.1, OLFML2A, CPT1C, TPM4,
REC114, PRDM8, EFEMP2, HMGA1P1, PARVA, LCE2A, SCRN1, TWSG1, RP11-404P21.8, CSDC2, HOXA5, MTCL3, NRIP3, RGMB, DIRAS1, TMEM237, ACTG2, CCDC85B, PKM, RNF182, BNIP3P31, HECW1, MYLKP1, EDIL3, GNA12,
RP11-655G22.2, GS1-184P14.2, ATXN3L, FMN1, AP000936.1, AXL, GSDME, TPBG, ANXA5, MYH1, TULP3P1, PEA15, GALNT5, RP11-1166P10.1, RP11-305B6.1, CAMKK1, GLT8D2, FKBP9, CNIH2, SYT11, SHANK1, LINC02693, RP11-113D6.9, RP11-350J20.9, TUBA1A,
RP11-622C24.1, PAMR1, DCTN1, MAP4, MAP7D1, FJX1, DUX4L35, SNCB, WDR47, CKAP4, MDGA1, NTM, PIP5K1C, PCDHGB5, BDNF, TSHZ3, HTR7P1, FOXF2, FRMD6, NUDT11, PYGO1, RP11-1109M24.12, SPDL1, PTPN14, CTAG1B,
NIBAN2, RPL41P2, COTL1, CTF1, NPTX1, CHPF2, DNAJC18, PLPPR4, DNAI3, TRIM62, AP2M1, TMEM185B, TRAM2, MTND5P6, RP11-760D2.7, SOCS5, FRMPD4, CNPY4, DUX4L50, ALDH1L2, RPS2P25, HMGN2P3, PDE5A, C14orf132, FOSL1,
VCY, VCY1B, CACNG7, PSMC1P10, KIRREL1, TMTC1, LTBP1, ULBP1, HOXA2, TACR1, RP11-261C10.8, GPSM1, TRERF1, KASH5, HRH1, PCDHGA11, RARRES2P6, LOXL1, AC000095.9, SAMD11, SRGAP2D, PCDH18, ATP8B2, PFN2, UBTD1,
RARRES2P10, GPX8, ZNF300, ADAM9, MYOF, FZD6, SAGE1, CDKN2C, FBXO43, HMGN2P6, GNAI2, CLIC4, VEGFC, PAM, DEFB117, CCR10, ICAM5, PLEKHN1, SLC39A13, LUZP1, IGHVIII-47-1, DDR2, F2R, FHOD1, NXPE3

Transcription factor: ZNF804A (zinc finger protein 804A)
